Gene list: abnormality of phalanx of finger
Species: Homo sapiens
Database: Harmonizome dataset GWASdb SNP-Phenotype Associations
Description: Abnormalities affecting the phalanx of finger. (Human Phenotype Ontology, HP_0005918)
Link: http://jjwanglab.org/gwasdb/gwasdb2/gwasdb2/go_trait/HP:0005918
Set type: phenotype
Association: gene-phenotype associations by manual GWAS curation
Measurement: genetic association by data aggregation from genome-wide association and other genetic association studies

Genes (365):
HLA-DRA, IL23R, STAT4, TSBP1, LPP, ATG16L1, NOTCH4, TNXB, BLTP1, OTUD3, ATXN2, ITGAM, HLA-DPA1, ERBB3, BAG6, TAP2, MCCD1, CARINH, HLA-F-AS1, EHMT2, CLEC16A, HLA-DMB, C2, NAA25, CD58,
NKX2-3, ETS1, CTSH, HLA-DQA2, HLA-DQB2, HLA-DRB4, IL13, EVI5, TAGAP, ZGPAT, CFB, TRAF1, TNFRSF1A, TNFSF14, AHI1, TNPO3, LACC1, BTNL2, PUS10, TNIP1, HLA-DQA1, TNFAIP3, GSDMB, CEP43, MST1,
MMEL1, BACH2, GLIS3, ANKRD55, CD86, SIRPG, IL2RA, HLA-DMA, CCR6, CD69, IFIH1, PRKD2, CYP24A1, METTL1, CDSN, PSORS1C1, POU5F1, CTLA4, CBLB, STAT3, SP140, PTPN2, TNFSF15, TCF19, SLC30A7,
KIF1B, BANK1, RNF5, BRD2, NCOA5, SPRED2, PPT2, CDKAL1, ZMIZ1, STAT2, LOC100506459, ITLN1, JAZF1, INAVA, ATXN2L, AGAP2, HORMAD2, SBNO2, DHX16, ICOSLG, AGER, TIMMDC1, MALT1, CD247, CD6,
IGF2, PHRF1, DKKL1, MAPK1, ZNF767P, SKAP2, ICOS, RNASEL, HLA-DPB1, PXK, PLEK, PVT1, ARHGAP31, CD40, CLECL1, CD226, SPATA2, MPV17L2, MERTK, C6orf15, ADAD1, SLC15A2, UBASH3A, BATF, CIMAP1B,
IL7R, CTNNA3, MLANA, ZFP90, LOC100506047, SLC44A4, IL17REL, MACIR, FAM107A, HLA-F, RPS6KB1, KCNMA1, ZBTB46, MANBA, SOX5, PRRC2A, HSPA1L, WHR1, MGAT5, EPS15L1, SKIC2, HCG22, HACE1, PRKRA, SPEF2,
LOC100294145, NELFE, SAE1, AK5, SUMF1, MSH5, MPHOSPH9, MYNN, SNHG28, TMEM39A, CLSTN2, SYK, GRB10, ARHGEF10, GPC5, PVR, ZNF433, KIF21B, VAV2, TRIM31, KANK1, MUCL3, LINC01551, ASAP1, PDZRN4,
CSMD1, LEKR1, NDFIP1, DNAJB11, RAPGEF5, RPL5, RREB1, RELN, FCRL3, NRXN1, MOG, C1GALT1, ALPK2, TRIM2, EGFL6, CHST12, PLCL2, NLRP11, CARMIL1, SLC24A3, TIAM1, TOGARAM2, TLL1, PCSK5, YWHAG,
MET, AXDND1, OPCML, TG, KPNB1, IL12A, LOC100506023, NCKAP5, GPR75-ASB3, SAMD12, VTI1A, POPDC3, POU2F3, FHIT, DDX39B, IMMP2L, HSDL1, ETV6, CDH18, PCDH7, DYSF, DIPK1A, ELMO1, ERBB4, PHACTR2,
HS6ST3, TRIM10, HDAC9, SDCBP2, NXN, TBC1D4, CLDN14, RNF213, PARD3B, TNKS, SMAD3, EFNA5, APBB1IP, MCTP2, CNDP2, GRM7, DGKQ, DPPA2, PKIA, HEMK1, RBMS3, CCHCR1, MAML3, GATC, CYFIP1,
NKAIN2, ALDH1A2, EVA1A, HSD17B2, CD300A, ZNF423, NSD1, CASK, COL27A1, SLIT3, NPHS2, DENND1A, ERG, TGFBR3, LRRC4C, PSORS1C2, ANKRD26P3, GRIK1, NRG1, GALNT17, CTNND2, STX8, E2F5, MAGEB10, TNP2,
RBFOX1, TRAPPC9, ST6GALNAC3, LOC388210, CACNA2D1, CPVL, MUC22, PTCHD1-AS, CPE, KSR2, ARHGEF12, CADM2, MUC21, SYN3, ZBTB20, CRACD, CPNE4, AACS, RIN2, BABAM2, ARHGEF3, TRIM26, ASB3, APOM, DNAAF4,
A2ML1, PLXNA2, CNTN6, ROBO2, OSBP2, NCF4, IL6, EPHA6, SFSWAP, LOC158435, RPS6KA1, ARHGAP17, PPP3CA, ZFP69, IL7, RAB3B, HNRNPLL, RRP1B, ALK, ARMC9, GFI1, AGBL1, KDM4C, TSPAN16, IRAK2,
GRIK4, GIMAP1-GIMAP5, DSCAML1, NOL10, TENM4, CENPM, AGPAT1, CHODL, RSPO2, NPAS3, C1QB, SUSD3, DOCK2, SORBS2, CADPS2, FBXO32, USP8, HPGDS, DNM3, LRRK1, UNC5B, PTGER3, CTNNA2, ICAM3, PDZD2,
CDH11, TTYH2, IL12RB2, HAPLN1, COL25A1, PAK5, TAFA1, MXD1, HDGFL3, DIAPH1, CYB5B, LOC440600, KLRB1, DSCAM, STK39
